Relations of Homo sapiens EHHADH in curated interaction databases, through Pathway Commons

EHHADH interacts with AARS2 (IntAct/BioGRID) [PMID 32296183]; ACTB (IntAct/BioGRID) [PMID 25416956, 31515488, 32296183]; ACTG1 (IntAct/BioGRID) [PMID 25416956, 31515488]; ACTR1A (IntAct/BioGRID) [PMID 30021884]; ADARB1 (IntAct/BioGRID) [PMID 32296183]; AGPS (BioGRID) [PMID 34079125]; ANKRD36B (IntAct/BioGRID) [PMID 32296183]; ARIH1 (BioGRID) [PMID 27565346]; ARMC12 (IntAct/BioGRID) [PMID 32296183]; ARMCX3 (IntAct/BioGRID) [PMID 32296183]; BHLHE40 (IntAct/BioGRID) [PMID 25416956]; BOLL (IntAct/BioGRID) [PMID 32296183]; C1orf50 (IntAct) [PMID 32296183]; CAPN3 (IntAct) [PMID 32296183]; CAT (IntAct/BioGRID) [PMID 16781659, 29568061]; CBS (IntAct/BioGRID) [PMID 25416956, 31515488]; CCDC102B (IntAct/BioGRID) [PMID 25416956, 31515488]; CCDC13 (IntAct/BioGRID) [PMID 32296183]; CDC34 (BioGRID) [PMID 29564676]; CDK11B (BioGRID) [PMID 33961781]; CDR2L (IntAct/BioGRID) [PMID 32296183]; CENPQ (BioGRID) [PMID 33961781]; CENPU (BioGRID) [PMID 33961781]; CEP83 (IntAct/BioGRID) [PMID 32296183]; CFL2 (IntAct) [PMID 32296183].
EHHADH interacts with CISD2 (IntAct/BioGRID) [PMID 32296183]; CLDN18 (IntAct/BioGRID) [PMID 32296183]; CLDN5 (IntAct/BioGRID) [PMID 32296183]; CLK2 (IntAct/BioGRID) [PMID 32296183]; CMTM6 (IntAct/BioGRID) [PMID 32296183]; COQ9 (IntAct/BioGRID) [PMID 32296183]; CYB561 (IntAct/BioGRID) [PMID 32296183]; CYB561A3 (IntAct/BioGRID) [PMID 32296183]; DAAM2 (BioGRID) [PMID 32296183]; DCAF13 (BioGRID) [PMID 33961781]; DDX18 (BioGRID) [PMID 33961781]; DERL3 (IntAct/BioGRID) [PMID 32296183]; DES (IntAct/BioGRID) [PMID 25416956, 32296183]; DHRS4 (BioGRID) [PMID 27499296]; DIABLO (IntAct) [PMID 32296183]; DIDO1 (BioGRID) [PMID 33961781]; DNTTIP2 (BioGRID) [PMID 33961781]; DVL2 (BioGRID) [PMID 34299191]; EBP (IntAct) [PMID 32296183]; ELOA (BioGRID) [PMID 33961781]; EMP1 (IntAct/BioGRID) [PMID 32296183]; ERGIC1 (IntAct/BioGRID) [PMID 32296183]; ERGIC3 (IntAct) [PMID 32296183]; ERVFRD-1 (IntAct) [PMID 32296183]; ESF1 (BioGRID) [PMID 33961781].
EHHADH interacts with ETHE1 (BioGRID) [PMID 31536960]; FGF14 (IntAct/BioGRID) [PMID 32296183]; FUNDC1 (IntAct/BioGRID) [PMID 25416956, 31515488]; GAS8 (IntAct/BioGRID) [PMID 32296183]; GMCL1 (IntAct/BioGRID) [PMID 32296183]; GRIPAP1 (IntAct/BioGRID) [PMID 32296183]; HABP4 (BioGRID) [PMID 33961781]; HID1 (IntAct/BioGRID) [PMID 32296183]; HIP1 (IntAct/BioGRID) [PMID 32296183]; HMG20A (IntAct) [PMID 32296183]; HNF4A (BIND) [PMID 14988562]; HSD17B11 (IntAct/BioGRID) [PMID 32296183]; HTATIP2 (IntAct/BioGRID) [PMID 32296183]; IKZF3 (IntAct) [PMID 32296183]; INS (BioGRID) [PMID 32457219]; JAGN1 (IntAct/BioGRID) [PMID 32296183]; KCTD6 (IntAct/BioGRID) [PMID 25416956, 31515488, 33961781]; KCTD9 (IntAct/BioGRID) [PMID 25416956, 31515488]; KHDRBS3 (BioGRID) [PMID 33961781]; KRTAP10-7 (IntAct/BioGRID) [PMID 25416956]; KRTAP4-11 (IntAct/BioGRID) [PMID 32296183]; LCN2 (IntAct/BioGRID) [PMID 32296183]; LEPROTL1 (IntAct/BioGRID) [PMID 32296183]; LSG1 (BioGRID) [PMID 33961781]; LTBR (IntAct) [PMID 32296183].
EHHADH interacts with LYPD5 (IntAct/BioGRID) [PMID 32296183]; LZTFL1 (IntAct/BioGRID) [PMID 32296183]; LZTS2 (IntAct/BioGRID) [PMID 25416956]; MAB21L3 (IntAct/BioGRID) [PMID 32296183]; MAP7 (BioGRID) [PMID 33961781]; MAP9 (BioGRID) [PMID 33961781]; MCM10 (BioGRID) [PMID 33961781]; MID1 (IntAct/BioGRID) [PMID 25416956, 31515488, 32296183]; MID2 (IntAct) [PMID 30886144]; MTUS2 (IntAct/BioGRID) [PMID 30886144, 32296183]; MYC (IntAct) [PMID 21150319]; NACC1 (IntAct/BioGRID) [PMID 32296183]; NCDN (BioGRID) [PMID 28561026]; NECAB2 (IntAct/BioGRID) [PMID 25416956, 31515488]; NSRP1 (BioGRID) [PMID 33961781]; NTRK1 (BioGRID) [PMID 25921289]; OPRM1 (IntAct/BioGRID) [PMID 32296183]; ORMDL1 (IntAct/BioGRID) [PMID 32296183]; PAQR8 (IntAct/BioGRID) [PMID 32296183]; PEX5 (BioGRID) [PMID 20178365, 22002062, 30378028]; PICK1 (IntAct/BioGRID) [PMID 32296183]; PLEKHA4 (BioGRID) [PMID 31091453]; PNMA1 (IntAct/BioGRID) [PMID 25416956]; PNMA5 (IntAct/BioGRID) [PMID 32296183]; PPP1R12C (IntAct/BioGRID) [PMID 32296183].
EHHADH interacts with PRKRA (IntAct/BioGRID) [PMID 32296183]; PRMT5 (IntAct) [PMID 32296183]; PRRC2A (BioGRID) [PMID 33961781]; PSTPIP1 (IntAct/BioGRID) [PMID 32296183]; PTGES (IntAct/BioGRID) [PMID 32296183]; RAF1 (BioGRID) [PMID 36244648]; RBM39 (BioGRID) [PMID 28302793]; RBMXL1 (BioGRID) [PMID 33961781]; REEP6 (IntAct) [PMID 32296183]; REL (IntAct/BioGRID) [PMID 32296183]; RIOK2 (BioGRID) [PMID 33961781]; RNF4 (IntAct/BioGRID) [PMID 32296183]; RP9 (BioGRID) [PMID 33961781]; RPRM (IntAct/BioGRID) [PMID 32296183]; RRP36 (BioGRID) [PMID 33961781]; RUSF1 (IntAct/BioGRID) [PMID 32296183]; SAFB2 (BioGRID) [PMID 33961781]; SCARA5 (IntAct/BioGRID) [PMID 32296183]; SCP2 (HPRD) [PMID 10856712]; SDR16C5 (IntAct/BioGRID) [PMID 32296183]; SFT2D1 (IntAct) [PMID 32296183]; SGCB (IntAct/BioGRID) [PMID 32296183]; SLC14A2 (IntAct/BioGRID) [PMID 32296183]; SLC39A2 (IntAct/BioGRID) [PMID 32296183]; SLC7A6OS (BioGRID) [PMID 28561026].
EHHADH interacts with SMIM5 (IntAct/BioGRID) [PMID 32296183]; SMN1 (IntAct/BioGRID) [PMID 32296183]; SMN2 (IntAct/BioGRID) [PMID 32296183]; SNRNP27 (BioGRID) [PMID 33961781]; SPATS2 (BioGRID) [PMID 33961781]; SSMEM1 (IntAct) [PMID 32296183]; SSNA1 (IntAct/BioGRID) [PMID 25416956, 31515488]; SSX2IP (IntAct/BioGRID) [PMID 25416956]; SYNGR1 (IntAct) [PMID 32296183]; SYNGR3 (IntAct/BioGRID) [PMID 32296183]; TMEM121 (IntAct/BioGRID) [PMID 32296183]; TMEM17 (IntAct/BioGRID) [PMID 32296183]; TMEM31 (BioGRID) [PMID 32296183]; TMEM35A (IntAct/BioGRID) [PMID 32296183]; TNIP1 (IntAct/BioGRID) [PMID 25416956, 31515488]; TPP2 (IntAct/BioGRID) [PMID 25416956, 31515488]; TRAF1 (IntAct/BioGRID) [PMID 25416956]; TRAF2 (IntAct) [PMID 32296183]; TRIM21 (IntAct/BioGRID) [PMID 32296183]; TRIM23 (IntAct/BioGRID) [PMID 32296183]; TRIM27 (IntAct/BioGRID) [PMID 25416956, 32296183]; TRIM41 (IntAct/BioGRID) [PMID 25416956, 31515488, 32296183, 33961781]; TRIM5 (IntAct/BioGRID) [PMID 32296183]; TRIM54 (IntAct/BioGRID) [PMID 25416956]; TRIM55 (BioGRID) [PMID 18157088].
EHHADH interacts with TRIM63 (IntAct/BioGRID) [PMID 18157088, 32296183]; TSG101 (IntAct) [PMID 19549727]; UBXN1 (IntAct) [PMID 32296183]; USP36 (BioGRID) [PMID 33961781]; UTP11 (BioGRID) [PMID 33961781]; UTP18 (BioGRID) [PMID 33961781]; VAC14 (IntAct/BioGRID) [PMID 32296183]; WBP11 (BioGRID) [PMID 33961781]; ZBTB10 (IntAct/BioGRID) [PMID 32296183]; ZBTB26 (IntAct/BioGRID) [PMID 32296183]; ZBTB8A (IntAct/BioGRID) [PMID 32296183]; ZBTB9 (IntAct/BioGRID) [PMID 25416956, 32296183]; ZC3H13 (BioGRID) [PMID 33961781]; ZC3H4 (BioGRID) [PMID 33961781]; ZCCHC17 (IntAct/BioGRID) [PMID 32296183]; ZRANB1 (IntAct/BioGRID) [PMID 32296183, 35944360].